# 5'-3' exonuclease activity

Organism: Xenopus tropicalis
Source: Gene Ontology annotations
Aspect: molecular function
Evidence codes: IBA biological aspect of ancestor; IEA electronic annotation

Catalysis of the hydrolysis of ester linkages within nucleic acids by removing nucleotide residues from the 5' end.

Genes annotated directly (7):
- dclre1b (DNA cross-link repair 1B): enables, IEA
- exog (exo/endonuclease G): enables, IBA
- fan1 (FANCD2/FANCI-associated nuclease 1): enables, IEA; IBA
- fen1 (flap structure-specific endonuclease 1): enables, IEA; IBA
- LOC101734301 (flap endonuclease 1): enables, IBA
- trir (telomerase RNA component interacting RNase): enables, IEA; IBA
- xrn1 (5'-3' exoribonuclease 1): enables, IEA

Further genes annotated to more specific terms (7):
- cpsf3 (cleavage and polyadenylation specific factor 3)
- dclre1a (DNA cross-link repair 1A)
- dclre1c (DNA cross-link repair 1C)
- exo1 (exonuclease 1)
- pld3 (phospholipase D family member 3)
- proser1 (proline and serine rich 1)
- xrn2 (5'-3' exoribonuclease)

Identifier: GO:0008409
Parent terms: is a exonuclease activity
Child terms with annotated genes: 5'-3' RNA exonuclease activity (4); 5'-3' DNA exonuclease activity (5)
